GO term: kinetochore adaptor activity
Species: Canis lupus familiaris
Database: Gene Ontology annotations
Description: The binding activity of a protein that brings the kinetochore and another molecule into contact, permitting those molecules to function in a coordinated way.
Identifier: GO:0140483
Parent terms: is a protein-macromolecule adaptor activity
Aspect: molecular function
Evidence codes: IBA biological aspect of ancestor; IEA electronic annotation

Genes annotated directly (3):
- MAD1L1 (mitotic arrest deficient 1 like 1): enables, IBA
- ZW10 (zw10 kinetochore protein): enables, IBA
- NDC80 (NDC80 kinetochore complex component): enables, IEA
